GO term: sialylation
Species: Rattus norvegicus
Database: Gene Ontology annotations
Description: The covalent attachment of sialic acid to a substrate molecule.
Identifier: GO:0097503
Parent terms: is a macromolecule modification
Aspect: biological process
Evidence codes: IBA biological aspect of ancestor; IEA electronic annotation; ISO sequence orthology; ISS sequence or structural similarity

Genes annotated directly (9):
- C3h20orf173 (similar to human chromosome 20 open reading frame 173): involved in, IBA
- St3gal1 (ST3 beta-galactoside alpha-2,3-sialyltransferase 1): involved in, IBA; ISO
- St3gal2 (ST3 beta-galactoside alpha-2,3-sialyltransferase 2): involved in, IBA; ISO
- St3gal4 (ST3 beta-galactoside alpha-2,3-sialyltransferase 4): involved in, ISO
- St6gal1 (ST6 beta-galactoside alpha-2,6-sialyltransferase 1): involved in, ISS; IBA; ISO
- St6gal2 (ST6 beta-galactoside alpha-2,6-sialyltransferase 2): involved in, IBA
- St8sia2 (ST8 alpha-N-acetyl-neuraminide alpha-2,8-sialyltransferase 2): involved in, ISS; IEA; ISO
- St8sia3 (ST8 alpha-N-acetyl-neuraminide alpha-2,8-sialyltransferase 3): involved in, IEA; ISO
- St8sia4 (ST8 alpha-N-acetyl-neuraminide alpha-2,8-sialyltransferase 4): involved in, ISO
